# G protein-coupled glutamate receptor signaling pathway

Organism: Macaca mulatta
Source: Gene Ontology annotations
Aspect: biological process
Evidence codes: IBA biological aspect of ancestor; IEA electronic annotation

A G protein-coupled receptor signaling pathway initiated by glutamate binding to its receptor on the surface of a target cell, and ending with the regulation of a downstream cellular process.

Genes annotated directly (1):
- GRM8 (glutamate metabotropic receptor 8): involved in, IBA

Genes annotated directly: involved in, IEA (4):
TRPM1 GRIK3 FYN HOMER1

Genes annotated directly: involved in, IBA; IEA (5):
GRM4 GRM5 GRM6 GRM7 HOMER3

Genes annotated directly: involved in, IEA; IBA (4):
GRM1 GRM2 GRM3 HOMER2

Identifier: GO:0007216
Synonyms: G-protein coupled glutamate receptor signaling pathway; metabotropic glutamate receptor signaling pathway; metabotropic glutamate receptor signalling pathway
Parent terms: is a G protein-coupled receptor signaling pathway; is a glutamate receptor signaling pathway
Child terms with annotated genes: adenylate cyclase-inhibiting G protein-coupled glutamate receptor signaling pathway (8); phospholipase C-activating G protein-coupled glutamate receptor signaling pathway (2)
